spermidine transmembrane transporter activity
Schizosaccharomyces pombe, Gene Ontology annotations

Enables the transfer of spermidine, N-(3-aminopropyl)-1,4-diaminobutane, from one side of a membrane to the other.

Identifier: GO:0015606
Parent terms: is a polyamine transmembrane transporter activity
Aspect: molecular function
Evidence codes: IBA biological aspect of ancestor; IEA electronic annotation

Genes annotated directly (3):
- SPOM_SPBPB8B6.02C (urea transporter): enables, IBA
- SPOM_SPAC869.03C (urea transporter): enables, IBA
- SPOM_SPBC23G7.13C (urea transporter): enables, IBA; IEA
